Primary hyperoxaluria type 2
Homo sapiens, Orphanet rare diseases and associated genes

Identifier: ORPHA:93599
Parent terms: is a Primary hyperoxaluria

Associated genes (1):
- GRHPR (glyoxylate and hydroxypyruvate reductase): disease-causing germline mutation(s)
